Organism: Drosophila melanogaster
Source: Gene Ontology annotations
Aspect: biological process
Evidence codes: IBA biological aspect of ancestor; IEA electronic annotation; ISS sequence or structural similarity

Genes annotated directly (2):
- RnrL (Ribonucleoside diphosphate reductase large subunit): involved in, IEA; ISS; IBA
- RnrS (Ribonucleoside diphosphate reductase small subunit): involved in, IEA; IBA

GO term: deoxyribonucleotide biosynthetic process
The chemical reactions and pathways resulting in the formation of a deoxyribonucleotide, a compound consisting of deoxyribonucleoside (a base linked to a deoxyribose sugar) esterified with a phosphate group at either the 3' or 5'-hydroxyl group of the sugar.
Identifier: GO:0009263
Synonyms: deoxyribonucleotide anabolism; deoxyribonucleotide biosynthesis; deoxyribonucleotide formation; deoxyribonucleotide synthesis
Parent terms: is a biosynthetic process; is a deoxyribonucleotide metabolic process
